Distal Hereditary Motor Neuronopathy
Homo sapiens, Enrichr library GeDiPNet 2023

Set type: genes associated with a disease
Resource: http://gedipnet.bicnirrh.res.in/

Genes (11):
- HSPB8 (heat shock protein family B (small) member 8)
- DCTN1 (dynactin subunit 1)
- DNAJB2 (DnaJ heat shock protein family (Hsp40) member B2)
- BSCL2 (BSCL2 lipid droplet biogenesis associated, seipin)
- SIGMAR1 (sigma receptor chaperone 1)
- FBXO38 (F-box protein 38)
- HSPB1 (heat shock protein family B (small) member 1)
- SLC5A7 (solute carrier family 5 member 7)
- HSPB3 (heat shock protein family B (small) member 3)
- REEP1 (receptor accessory protein 1)
- GART (phosphoribosylglycinamide formyltransferase, phosphoribosylglycinamide synthetase, phosphoribosylaminoimidazole synthetase)
